# other organism cell

Organism: Homo sapiens
Source: Harmonizome dataset COMPARTMENTS Curated Protein Localization Evidence Scores
Set type: cellular component
Association: protein-cellular component associations by integrating evidence from manual literature curation
Measurement: association by literature curation

A cell of a secondary organism with which the first organism is interacting. (Gene Ontology, GO_0044216)

Genes (8):
- C4B (complement C4B (Chido/Rodgers blood group))
- AQP1 (aquaporin 1 (Colton blood group))
- C4BPA (complement component 4 binding protein alpha)
- C4BPB (complement component 4 binding protein beta)
- C4A (complement C4A (Chido/Rodgers blood group))
- BICD1 (BICD cargo adaptor 1)
- PI4K2A (phosphatidylinositol 4-kinase type 2 alpha)
- TMEM229A (transmembrane protein 229A)
